# polyprenal reductase activity

Organism: Schizosaccharomyces pombe
Source: Gene Ontology annotations
Aspect: molecular function
Evidence codes: IBA biological aspect of ancestor; ISO sequence orthology

Catalysis of the reaction: ditrans,polycis-polyprenal+ H+ + NADPH = ditrans,polycis-dolichal+ NADP.

Genes annotated directly (1):
- dfg10 (steroid dehydrogenase): enables, ISO; IBA

Identifier: GO:0160198
Parent terms: is a oxidoreductase activity, acting on the CH-CH group of donors, NAD or NADP as acceptor
